Gene list: mir200
Species: Homo sapiens
Database: Harmonizome dataset GeneRIF Biological Term Annotations
Set type: biological term
Association: gene-biological term associations from literature-supported statements describing functions of genes
Measurement: association by literature curation

Genes (32):
- CDH1 (cadherin 1)
- EGF (epidermal growth factor)
- EGFR (epidermal growth factor receptor)
- FERMT2 (FERM domain containing kindlin 2)
- FLT1 (fms related receptor tyrosine kinase 1)
- FN1 (fibronectin 1)
- GNA13 (G protein subunit alpha 13)
- H19 (H19 imprinted maternally expressed transcript)
- HTT (huntingtin)
- KLF5 (KLF transcription factor 5)
- MIR155 (microRNA 155)
- MIR17 (microRNA 17)
- MIR182 (microRNA 182)
- MIR200A (microRNA 200a)
- MIR200B (microRNA 200b)
- MIR200C (microRNA 200c)
- MIR205 (microRNA 205)
- MIR21 (microRNA 21)
- MIR429 (microRNA 429)
- MIRLET7A1 (microRNA let-7a-1)
- MSN (moesin)
- MYB (MYB proto-oncogene, transcription factor)
- NEWENTRY
- PDGFD (platelet derived growth factor D)
- PTPN13 (protein tyrosine phosphatase non-receptor type 13)
- SIRT1 (sirtuin 1)
- SMAD3 (SMAD family member 3)
- SP1 (Sp1 transcription factor)
- SUZ12 (SUZ12 polycomb repressive complex 2 subunit)
- ZEB1 (zinc finger E-box binding homeobox 1)
- ZEB2 (zinc finger E-box binding homeobox 2)
- ZFPM2 (zinc finger protein, FOG family member 2)
